PHF1 (PHD finger protein 1)
Homo sapiens, ChEA3 tissue library, skin

Content: genes co-expressed with the factor in samples of this tissue

Co-expressed genes (300):
GRINA, SORBS3, PPP1R12C, NUCB1, CD81, LZTS2, PLEKHM2, CDIPT, DMPK, RIPOR1, RAB11FIP3, AP2A1, SDF4, MLLT1, SCYL1, CYB5R3, ZNF358, GRN, INF2, UBXN6, RFNG, TLE5, TMEM184B, LMF2, FKBP8,
TSPAN4, LRP3, DPP7, MAPKAPK2, TMEM240, PKN1, SCAMP4, PGAP6, PTMS, BAG6, CCDC106, RELA, MGAT4B, NAGLU, GNB2, GNAI2, STARD3, PIP5K1C, PEA15, MGAT1, ARHGDIA, GNA11, TSC22D4, CORO1B, RAB1B,
BRI3, RAB11B, BTBD2, PACS1, RTL8C, CAPNS1, SMPD1, CD151, ZNF865, CLPTM1, RAB5C, INPPL1, MAF1, CIC, PNPLA2, ATN1, NLGN2, GPAA1, SCAF1, FLOT1, USF2, MTCH1, PPP1R9B, AKT1S1, PTOV1,
SLC38A10, UBE2Z, LAMB2, MTSS2, HGS, FAM234A, ZDHHC1, MAP2K2, TP53I13, DAPK3, HSF1, ADD1, MBOAT7, LY6E, ZYX, CTDSP1, GPR137, MBD3, PNPLA6, MXD4, LRFN4, SELENON, MGRN1, WBP2, TFE3,
AKT1, EVI5L, CLIP2, PLD3, WIZ, SUPT5H, MAN2B2, FAM89B, ABHD12, PRKACA, OS9, TBC1D17, SSBP4, MAPK3, GDI1, EFEMP2, EVA1B, TMEM259, CTB-50L17.10, SLC4A2, CTSA, MYO1C, GNAS, RBM42, CHPF,
PLXNB2, PPP6R1, LAMP1, MED16, SIX5, SLC39A7, OGFR, TNFSF12, LRP10, CRTAP, SQSTM1, RAB11FIP5, ZC3H7B, OTUD5, PTPN23, SHISA4, DLG4, VAT1, GNL1, ATP6AP1, ELK1, TAOK2, ATP6V0C, SHKBP1, QSOX1,
CD276, REXO1, TRIR, FAM50A, P4HB, CALM3, NFATC4, SCARF2, INTS15, TBKBP1, SLC39A13, RXRB, FKBP10, ZFAND3, SYDE1, DLGAP4, RAB3IL1, NHERF2, VASN, PPP2R5B, RING1, SAMD4B, GSK3A, CUEDC1, PCDHGC3,
FZR1, ZER1, PBXIP1, MAST2, MXRA7, PIK3R2, STRN4, SHISA5, UBTD1, PLOD3, ZNF512B, NAPA, CENPB, CHMP1A, POFUT2, ARSA, DGKQ, CLEC11A, CTDNEP1, ABL1, ZFTRAF1, ZBTB45, LASP1, CERCAM, CNOT3,
CHMP4B, ANAPC2, PCGF2, PRKCSH, RUSF1, IQSEC2, ARFGAP1, EPHX1, CHPF2, DYRK1B, RAB35, MAPK7, BSG, WDTC1, P3H3, SZRD1, CIZ1, KANK2, TBX2, IDUA, RIN3, BAX, ATXN7L3, TGFB1, SEC61A1,
PLPPR2, ERGIC1, CSNK1D, USP20, SIN3B, ARHGEF25, NADK, ST6GALNAC6, G6PD, GAA, ABCA2, DLST, RRBP1, PLBD2, GJD3, CSNK1G2, DVL3, MYDGF, TRIM3, ARL8A, ADCY6, STX5, DTX3, MCOLN1, AP5Z1,
ECE1, RHBDF1, TRIOBP, APBB1, PPP1R18, NPDC1, SIRT6, HDAC10, PPP2R1A, CRTC2, CPSF1, VEGFB, TMEM198, WFS1, TAB1, ZBTB22, EPN1, TMEM115, SNPH, RALY, SLC38A12, HDAC5, NUMBL, RARA, MCRIP1,
GPSM1, ANXA6, CAPZB, EMILIN1, UNC93B1, TRIP6, NR1H2, ZNF653, CCDC85B, BCAR1, MEGF8, FBXW5, TADA3, FHIP2B, SLC12A4, MYL9, FTH1, RABL6, RANBP3, SURF4, PFKL, CTSZ, SKI, AGPAT2, NELFB
